# L-aspartate:prephenate transaminase activity

Organism: Macaca mulatta
Source: Gene Ontology annotations
Aspect: molecular function
Evidence codes: IEA electronic annotation

Catalysis of the reaction: L-arogenate + oxaloacetate = prephenate + L-aspartate.

Genes annotated directly (1):
- KYAT3 (kynurenine aminotransferase 3): enables, IEA

Identifier: GO:0033853
Synonyms: aspartate-prephenate aminotransferase activity
Parent terms: is a amino acid transaminase activity
